microRNA set: UGT3A2
Species: Homo sapiens
Database: miEAA, NPInter mature

microRNAs (5):
hsa-miR-489-3p, hsa-miR-320b, hsa-miR-323a-3p, hsa-miR-542-3p, hsa-miR-488-3p
